# granulocyte differentiation

Organism: Danio rerio
Source: Gene Ontology annotations
Aspect: biological process
Evidence codes: IMP mutant phenotype; ISS sequence or structural similarity

The process in which a myeloid precursor cell acquires the specialized features of a granulocyte. Granulocytes are a class of leukocytes characterized by the presence of granules in their cytoplasm. These cells are active in allergic immune reactions such as arthritic inflammation and rashes. This class includes basophils, eosinophils and neutrophils.

Genes annotated directly (3):
- ncoa2 (nuclear receptor coactivator 2): involved in, IMP PMID:18295965
- sbds (SBDS ribosome maturation factor): acts upstream of or within, IMP PMID:18356737
- srp54 (signal recognition particle 54): involved in, ISS

Further genes annotated to more specific terms (14):
ada2b, cfap251, csf3a, irf2bp2a, jagn1a, jagn1b, ncor1, runx1, satb1b, smarcd2, spi1b, srpra, usb1, zbtb11

Identifier: GO:0030851
Synonyms: granulocyte cell differentiation
Parent terms: is a myeloid leukocyte differentiation
Child terms with annotated genes: neutrophil differentiation (14)
